Organism: Homo sapiens
Source: Harmonizome dataset NURSA Protein Complexes
Set type: protein complex
Association: protein-protein complex associations by identification of protein in complex recovered using IP-MS
Measurement: protein complex by immuno-precipitation followed by mass spectrometry

Genes (105):
ACIN1, ANLN, ATXN1L, BYSL, C4A, CAPZA1, CAPZB, CCNA1, CCNB1, CDK18, CDK2, CDKN1C, CIC, CNOT1, CNOT10, CNOT12, CNOT2, CNOT3, CNOT6L, CNOT7, CNOT9, CPSF1, CSTF2, CTTNBP2NL, CXorf66,
DCTN1, DCTN2, DMAP1, DSG1, DSP, EEF1A1, EIF4A3, EXOSC10, FIP1L1, GIT1, HCFC1, HNRNPM, HNRNPR, HNRNPU, HSP90AB1, HSPA1A, HSPA1L, HSPA5, HSPA8, HSPB1, HSPD1, KIF23, KPNB1, LCN1, LMNA,
LOC100289290, LRWD1, LTV1, MAD1L1, MATR3, MED1, MED15, MOB4, MTREX, MYO5C, NCBP1, NUCLEOLIN, NUMA1, ORC2, ORC3, ORC5, PABPC4, PASK, PDCD10, PGAM5, PPP2CA, PPP2R1A, PPP2R1B, RACGAP1, RANGAP1,
RBM25, RBM26, RBM39, RIPK2, RPS2, RPS3, RPS3A, RPS4X, RPS8, RUVBL1, RUVBL2, SEPTIN9, SHCBP1, SMARCC2, STRIP1, STRIP2, STRN, STRN3, STRN4, SUPT5H, TCOF1, TFCP2, TOP2A, TRIM21, TUBA1C,
TUBB, TUBB4B, WRNIP1, ZBED1, ZBTB33

Set: BL8759 (CDKN1C)
